Kinase: GRK3/Grk3
Species: Mus musculus
Database: PTMsigDB
Category: kinase substrate sites curated by PhosphoSitePlus

Substrates and sites (3):
- Oprk1 (opioid receptor, kappa 1): T357; S356
- Oprm1 (opioid receptor, mu 1): T376; T370; S375; T379
- Smo (smoothened, frizzled class receptor): T597; S642; S599; S560; S594; T644; T648
